Gene set: PAK4
Species: Homo sapiens
Database: Harmonizome dataset Kinase Library Serine Threonine Kinome Atlas
Description: p21 protein (Cdc42/Rac)-activated kinase 4. PAK proteins, a family of serine/threonine p21-activating kinases, include PAK1, PAK2, PAK3 and PAK4. PAK proteins are critical effectors that link Rho GTPases to cytoskeleton reorganization and nuclear signaling. They serve as targets for the small GTP binding proteins Cdc42 and Rac and have been implicated in a wide range of biological activities. PAK4 interacts specifically with the GTP-bound form of Cdc42Hs and weakly activates the JNK family of MAP kinases. PAK4 is a mediator of filopodia formation and may play a role in the reorganization of the actin cytoskeleton. Multiple alternatively spliced transcript variants encoding distinct isoforms have been found for this gene. [provided by RefSeq, Jul 2008] (NCBI Entrez Gene Database, 10298)
Set type: kinase
Association: substrate-kinase associations from high-thorughput phosphoproteomics data
Measurement: protein phosphorylation by PSPA

Genes (100):
SHKBP1, PDE3B, SCAF1, WASF2, ARHGAP30, OSBPL5, LMO7, ZBTB44, PPP1R10, MYBPC3, MAP7D1, PDE3A, MKI67, KAT5, MAP3K2, SETD2, MAST2, MAST3, NUMA1, DGKZ, SSH3, ARHGEF26, RASSF1, KIF23, PKP3,
PALB2, KCNAB2, PLEKHA6, DMXL1, SLC9A3, IRAG1, CCDC120, GLI1, CCDC88C, LTF, LAMTOR4, KCNAB1, ASPHD1, SRSF2, TOR4A, SACK1H, SACK1B, SACK1E, WDR81, DEPDC1B, SEPTIN1, MYO7B, ZC3H11A, PLEKHG2, LIN9,
SRBD1, DOCK2, RGCC, NFATC2, AEBP2, KCNN2, DRD2, GTF3C1, PRKDC, TP53BP1, GRK7, ZNF337, CDCA8, CDCA2, FHOD3, CDC42EP4, RAPGEF1, MARK4, MARK3, KCTD15, RIF1, FCHSD2, CARMIL2, TRAK1, SLC14A2,
MPIG6B, RALA, PFAS, PPP1R12A, PPP1R12B, PPP1R12C, EI24, RBM15B, GIT2, PRDX5, RASGRF1, CDC25B, UBR5, NCAPH, ATOSB, PKD1, SCAF11, LLGL2, PHC2, INCENP, ZNF212, CBFA2T3, RHBDF2, TESK2, POLR1E
